Gene list: Hereditary angioedema type 1 ORPHA:100050
Species: Homo sapiens
Database: Enrichr library Orphanet Augmented 2021
Set type: genes associated with a disease
Resource: http://www.orphadata.org/

Genes (101):
- A2M (alpha-2-macroglobulin)
- ABCA1 (ATP binding cassette subfamily A member 1)
- ACVRL1 (activin A receptor like type 1)
- ADAMTS2 (ADAM metallopeptidase with thrombospondin type 1 motif 2)
- ADAMTS5 (ADAM metallopeptidase with thrombospondin type 1 motif 5)
- AEBP1 (AE binding protein 1)
- ALDH2 (aldehyde dehydrogenase 2 family member)
- ALPL (alkaline phosphatase, biomineralization associated)
- APLNR (apelin receptor)
- APOE (apolipoprotein E)
- AQP1 (aquaporin 1 (Colton blood group))
- ARHGEF10L (Rho guanine nucleotide exchange factor 10 like)
- ARHGEF40 (Rho guanine nucleotide exchange factor 40)
- BGN (biglycan)
- C1QA (complement C1q A chain)
- C1QB (complement C1q B chain)
- C1QC (complement C1q C chain)
- C1QTNF5 (C1q and TNF related 5)
- C1R (complement C1r)
- C1S (complement C1s)
- C3 (complement C3)
- C4A (complement C4A (Chido/Rodgers blood group))
- C4B (complement C4B (Chido/Rodgers blood group))
- CD14 (CD14 molecule)
- CD248 (CD248 molecule)
- CLEC3B (C-type lectin domain family 3 member B)
- COL1A2 (collagen type I alpha 2 chain)
- COL3A1 (collagen type III alpha 1 chain)
- COL5A3 (collagen type V alpha 3 chain)
- CXCL12 (C-X-C motif chemokine ligand 12)
- CYP27A1 (cytochrome P450 family 27 subfamily A member 1)
- CYYR1 (cysteine and tyrosine rich 1)
- DAB2 (DAB adaptor protein 2)
- DCN (decorin)
- DPT (dermatopontin)
- ENPP2 (ectonucleotide pyrophosphatase/phosphodiesterase 2)
- FAM20A (FAM20A golgi associated secretory pathway pseudokinase)
- FBLN2 (fibulin 2)
- FBLN5 (fibulin 5)
- FCGRT (Fc gamma receptor and transporter)
- FMO2 (flavin containing dimethylaniline monoxygenase 2)
- FMOD (fibromodulin)
- FOLR2 (folate receptor beta)
- FXYD6 (FXYD domain containing ion transport regulator 6)
- GGTA1P
- GJA4 (gap junction protein alpha 4)
- GPX3 (glutathione peroxidase 3)
- GSN (gelsolin)
- HGF (hepatocyte growth factor)
- HNMT (histamine N-methyltransferase)
- IFITM3 (interferon induced transmembrane protein 3)
- IRAG1 (inositol 1,4,5-triphosphate receptor associated 1)
- ISLR (immunoglobulin superfamily containing leucine rich repeat)
- ITGA9 (integrin subunit alpha 9)
- LDB2 (LIM domain binding 2)
- LRP1 (LDL receptor related protein 1)
- LRRC32 (leucine rich repeat containing 32)
- LUM (lumican)
- LYVE1 (lymphatic vessel endothelial hyaluronan receptor 1)
- MAF (MAF bZIP transcription factor)
- MAFB (MAF bZIP transcription factor B)
- MEDAG (mesenteric estrogen dependent adipogenesis)
- MFAP4 (microfibril associated protein 4)
- MRC1 (mannose receptor C-type 1)
- MRGPRF (MAS related GPR family member F)
- MXRA5 (matrix remodeling associated 5)
- MYL9 (myosin light chain 9)
- NID1 (nidogen 1)
- OLFML2B (olfactomedin like 2B)
- OLFML3 (olfactomedin like 3)
- PAMR1 (peptidase domain containing associated with muscle regeneration 1)
- PDGFRA (platelet derived growth factor receptor alpha)
- PDGFRB (platelet derived growth factor receptor beta)
- PID1 (phosphotyrosine interaction domain containing 1)
- PLVAP (plasmalemma vesicle associated protein)
- PLXDC2 (plexin domain containing 2)
- PODN (podocan)
- POSTN (periostin)
- PTGDS (prostaglandin D2 synthase)
- RAMP3 (receptor activity modifying protein 3)
- RARRES2 (retinoic acid receptor responder 2)
- RASL12 (RAS like family 12)
- RNASE1 (ribonuclease A family member 1, pancreatic)
- SELENOP (selenoprotein P)
- SERPINF1 (serpin family F member 1)
- SERPING1 (serpin family G member 1)
- SFRP2 (secreted frizzled related protein 2)
- SIGLEC1 (sialic acid binding Ig like lectin 1)
- SIRPA (signal regulatory protein alpha)
- SLC40A1 (solute carrier family 40 member 1)
- SPARC (secreted protein acidic and cysteine rich)
- STAB1 (stabilin 1)
- TAGLN (transgelin)
- TCN2 (transcobalamin 2)
- TEK (TEK receptor tyrosine kinase)
- TMEM176A (transmembrane protein 176A)
- TMEM176B (transmembrane protein 176B)
- TNS1 (tensin 1)
- VCAN (versican)
- VSIG4 (V-set and immunoglobulin domain containing 4)
- VWF (von Willebrand factor)
